Organism: Arabidopsis thaliana
Source: Gene Ontology annotations
Aspect: biological process
Evidence codes: IMP mutant phenotype

Genes annotated directly (1):
- NHD1 (sodium:hydrogen antiporter 1): acts upstream of or within, IMP PMID:21866161

Further genes annotated to more specific terms (5):
- AT4G05590
- AT4G14695 (Uncharacterized protein family (UPF0041))
- AT4G22310 (Uncharacterized protein family (UPF0041))
- AT5G20090 (Uncharacterized protein family (UPF0041))
- BASS2 (Sodium Bile acid symporter family)

GO term: pyruvate transport
The directed movement of pyruvate into, out of or within a cell, or between cells, by means of some agent such as a transporter or pore.
Identifier: GO:0006848
Parent terms: is a monocarboxylic acid transport
Child terms with annotated genes: pyruvate transmembrane transport (6)
